Disease: male infertility due to globozoospermia
Species: Rattus norvegicus
Database: Alliance of Genome Resources disease annotations
Description: A spermatogenic failure characterized by male infertility caused by the majority of spermatozoa having round heads and acrosome defects.
Identifier: DOID:0112312
Synonyms: globozoospermia; globozoospermias; globozoospermia syndrome; male infertility due to round-headed spermatozoa
Parent terms: is a spermatogenic failure; is a Teratozoospermia
Child terms with annotated genes: spermatogenic failure 6 (1); spermatogenic failure 66 (1); spermatogenic failure 67 (1); spermatogenic failure 85 (1); spermatogenic failure 9 (1)
Evidence codes: IEA electronic annotation

Associated genes (1):
- Hsp90b1 (heat shock protein 90 beta family member 1): implicated via orthology, IEA based on Hsp90b1 (Mmu)

Further genes annotated to more specific terms (5):
- Spaca1 (sperm acrosome associated 1)
- Spata16 (spermatogenesis associated 16)
- Dpy19l2 (dpy-19 like 2)
- Zpbp (zona pellucida binding protein)
- Ccdc62 (coiled-coil domain containing 62)
